# voltage-gated monoatomic ion channel activity involved in regulation of postsynaptic membrane potential

Organism: Homo sapiens
Source: Gene Ontology annotations
Aspect: molecular function
Evidence codes: IBA biological aspect of ancestor; IEA electronic annotation

Any voltage-gated ion channel activity that is involved in regulation of postsynaptic membrane potential.

Genes annotated directly (3):
- KCNA2 (potassium voltage-gated channel subfamily A member 2): enables, IEA
- KCND2 (potassium voltage-gated channel subfamily D member 2): enables, IBA; IEA
- KCNK1 (potassium two pore domain channel subfamily K member 1): enables, IEA

Identifier: GO:1905030
Synonyms: voltage gated ion channel activity involved in regulation of post-synaptic membrane potential; voltage gated ion channel activity involved in regulation of postsynaptic membrane potential; voltage-dependent ion channel activity involved in regulation of post-synaptic membrane potential; voltage-dependent ion channel activity involved in regulation of postsynaptic membrane potential; voltage-gated ion channel activity involved in regulation of post-synaptic membrane potential
Parent terms: is a voltage-gated monoatomic ion channel activity
